NR4A2 (nuclear receptor subfamily 4 group A member 2)
Homo sapiens, ChEA3 tissue library, lymphatic

Content: genes co-expressed with the factor in samples of this tissue

Co-expressed genes (300):
SLC2A3, LY9, GPR183, ZNF331, GNA13, USP36, YPEL5, PPP1R15B, MXI1, KLF6, CXCR4, ZNF165, ZHX2, TP53BP2, PPTC7, DNAJC19P5, ELF1, CCNI, KDM6B, FGF9, ETV3, EZR, CD55, TICAM1, HLA-U,
CCNT1, ARID5B, RPLP2, PTP4A1, ZFP36, PRDM4, B4GALT1, CD44, ATXN7, AC010733.5, CXorf65, JMY, CYP2F2P, CDR2, P2RY10, PNRC1, ATP5MFP6, PRDM2, TENT4B, TRAV12-1, NFKBIZ, GOLGA5P1, TRAV8-1, RNF38, PER1,
REL, TNFSF9, GATAD2B, FOXP1, THAP2, AREG, TBC1D25, FEM1C, KAT6A, SLAIN2, DUSP8, RP11-23J18.1, WHAMM, CCR7, TAB2, OTUD4, CCSER2, SMAD3, PHF1, RP11-62J1.3, RP11-537I16.2, HIVEP2, PTGER4, CDKN1B, AC074338.4,
NECTIN4-AS1, PHF20, IGKV3D-7, BCORL1, CTD-2017C7.3, IGLJ3, MTRNR2L10, TRBV24-1, CDC42SE2, PDE4B, TAF3, AP000936.1, MAPK1IP1L, BACH2, CHRAC1, AC131263.1, RP11-213G2.3, AP000580.1, DSC1, PFKFB3, CNST, KDM3A, ABLIM1, HERPUD2, AC004824.1,
AC004824.2, PRXL2C, CCDC174, NFKBIA, GLA, KLF3, MTRNR2L6, RNF125, C17orf107, OR7E26P, SERPINB9, KMT2E, NFE2L2, CTD-2010I16.1, ITPKB, EREG, HABP4, DNAJA1, PATL1, CSRNP2, RPL30, RPL39P28, CD28, RP1-267D11.1, CXCL3,
TRAV29DV5, RP11-1113L8.6, NXF1, MRPL53P1, CACNB1, TESK1, RLF, ZBTB21, ZNF394, PRDX3P1, NFATC2, PPP1R15A, IGLV2-28, RP11-14I17.1, TNFAIP3, AC005086.2, FBXO34, RNGTTP1, RFX7, ZXDB, PRPS1P2, RP1-128O3.5, IGLV5-37, PHF12, SEC24B,
PIP4K2A, QRSL1P3, SIK3, SMNDC1, IKZF5, ZCCHC2, MTRNR2L2, OR7E7P, TRAV14DV4, BTG3, MS4A2, CREM, RSBN1, TAGAP, RP11-603J24.9, CD300E, PRDM1, GPBP1, TRAT1, PHACTR2P1, RP11-793H4.1, LRRFIP1, ZNF574, TRAV38-2DV8, TPT1P10,
SPATA32, SETD2, VN1R83P, TOB2, PMAIP1, IGKJ4, RP4-612B18.3, ST6GALNAC4P1, BICRAL, PPP3CC, ZBTB10, SUMO2P16, BAZ1A, IDS, NEFM, TNFSF8, TRAJ35, DCAKD, CRTAM, SFMBT1, DEDD2, HSP90AA1, EIF5AP3, TNFAIP6, RP11-688D15.2,
WDR44, STC1, ARL4C, RAB21, KMT2A, PLEKHA1, G3BP2, PIGA, BRAF, IGHV2-26, FAM117B, IGKV1-6, JHY, CHMP1B, ZMYM5, JARID2, TSC22D3, SOD1P1, NLRP3, RP4-756H11.5, PELI1, LRRC8C, BIRC3, RP3-425C14.6, SERTAD2,
HSPH1, USPL1, IL1B, PITPNC1, CSGALNACT2, APOOP3, FOSB, KB-288A10.19, ANKRD37, TRAV39, RPL21P123, WAC, CA11, IL1RN, RP11-113K21.1, OR7A5, MTRNR2L11, GPRIN3, SESN3, IGKV3-20, AP001052.1, ZDHHC2, PPP1R10, OTUD1, IGHJ3,
JUND, FAM177A1P1, TLDC2, DNAJB7, TRABD2A, RPS12P27, CTD-2547L16.3, NAF1, DUSP10, SIPA1L1, ORAI1, NAP1L6P, TENT5C, GPR18, ZNF775, IGKJ3, NR4A3, AC092066.6, KLRG1, MAP2K1, RP11-392O18.2, JUNB, MYLIP, AC024060.1, IFRD1,
PRRC2C, RPS26P21, FBXO33, NFKBID, FOSL2, HECA, HIVEP1, TNFRSF9, CASS4, CEP95, RUNX3, TRAJ32, RNMT, CSRNP1, CTD-2370N5.3, DUSP5, ASTL, ZBTB25, SPEN, MTRNR2L5, C12orf42, TSPYL2, DUSP1, IGLV2-5, JOSD1
